Organism: Saccharomyces cerevisiae S288C
Source: Gene Ontology annotations
Aspect: molecular function
Evidence codes: IBA biological aspect of ancestor; IDA direct assay; IEA electronic annotation; IMP mutant phenotype

Genes annotated directly (9):
- MAK10 (Mak10p): contributes to, IMP PMID:11274203
- NAT3 (peptide alpha-N-acetyltransferase complex B subunit NAT3): enables, IMP PMID:10545125; IBA
- NAT5 (peptide alpha-N-acetyltransferase subunit NAT5): enables, IMP PMID:25886145; IBA
- ARD1 (peptide alpha-N-acetyltransferase complex A subunit ARD1): contributes to, IDA PMID:2551674; IMP PMID:2551674 | enables, IEA
- MAK3 (peptide alpha-N-acetyltransferase MAK3): enables, IMP PMID:11274203; IEA; IBA
- NAT1 (peptide alpha-N-acetyltransferase complex A subunit NAT1): contributes to, IDA PMID:2551674; IMP PMID:2551674
- MDM20 (Mdm20p): contributes to, IMP PMID:12783868
- PBS2 (mitogen-activated protein kinase kinase PBS2): enables, IMP PMID:12783868
- MAK31 (Mak31p): contributes to, IMP PMID:11274203

Complexes and other annotated entities (3):
- NatA N-alpha-acetyltransferase complex: enables, IDA PMID:14517307
- NatB N-alpha-acetyltransferase complex: enables, IMP PMID:10545125
- NatC N-alpha-acetyltransferase complex: enables, IMP PMID:11274203

Further genes annotated to more specific terms (2):
- NAT4 (N-terminal L-serine N(alpha)-acetyltransferase NatD)
- YIR042C (uncharacterized protein)

GO term: protein-N-terminal amino-acid acetyltransferase activity
Catalysis of the reaction: acetyl-CoA + an N-terminal L-alpha-aminoacyl-[protein] = CoA + H+ + N-terminal Nalpha-acetyl-L-alpha-aminoacyl-[protein].
Identifier: GO:0004596
Synonyms: acetyl-CoA:peptide alpha-N-acetyltransferase activity; acetyl-CoA:peptide nalpha-acetyltransferase activity; nalpha-acetyltransferase activity; peptide alpha-N-acetyltransferase activity; protein N-terminal acetyltransferase activity
Parent terms: is a protein N-acetyltransferase activity
Child terms with annotated genes: protein-N-terminal-alanine acetyltransferase activity (2); protein N-terminal-methionine acetyltransferase activity (3); protein N-terminal-serine acetyltransferase activity (3)
